Set: peroxisomal transport
Species: Homo sapiens
Database: Harmonizome dataset GO Biological Process Annotations 2023
Description: Transport of substances into, out of or within a peroxisome, a small, membrane-bounded organelle that uses dioxygen (O2) to oxidize organic molecules. (Gene Ontology, GO_0043574)
Link: http://amigo.geneontology.org/amigo/term/GO_0043574
Set type: biological process
Association: gene-biological process associations from curated gene annotations
Measurement: association by literature curation

Genes (9):
ABCD1, HACL1, LONP2, PEX1, PEX12, PEX16, PEX19, PEX6, ZFAND6
